Organism: Homo sapiens
Source: Enrichr library PFOCR Pathways 2023
Set type: genes read from a pathway figure of a published paper
Resource: https://pfocr.wikipathways.org/

Genes (9):
- BAD (BCL2 associated agonist of cell death)
- EGF (epidermal growth factor)
- EGFR (epidermal growth factor receptor)
- HGF (hepatocyte growth factor)
- MET (MET proto-oncogene, receptor tyrosine kinase)
- MYC (MYC proto-oncogene, bHLH transcription factor)
- PAK1 (p21 (RAC1) activated kinase 1)
- RAC1 (Rac family small GTPase 1)
- SRC (SRC proto-oncogene, non-receptor tyrosine kinase)

Set: PMC2705893 F1
Study: PMC2705893
